Organism: Homo sapiens
Source: Probes & Drugs

Targets (5):
- CNR2 (cannabinoid receptor 2): agonist; biochemical pActivity 8.2; cellular pActivity 7.8
- NR1I2 (nuclear receptor subfamily 1 group I member 2): biochemical pActivity 5.54
- SLC6A3 (solute carrier family 6 member 3): biochemical pActivity 4.8
- CNR1 (cannabinoid receptor 1): agonist; biochemical pActivity 8.4; cellular pActivity 8.29; drug target
- ADORA3 (adenosine A3 receptor): biochemical pActivity 5.04

Compound: NABILONE
